glucosaminyl-phosphatidylinositol O-acyltransferase activity
Bos taurus, Gene Ontology annotations

Catalysis of the reaction: 6-(alpha-D-glucosaminyl)-1-(1,2-diacyl-sn-glycero-3-phospho)-1D-myo-inositol + fatty acyl-CoA = 2-acyl-6-(alpha-D-glucosaminyl)-1-(1,2-diacyl-sn-glycero-3-phospho)-1D-myo-inositol + CoA.

Identifier: GO:0032216
Synonyms: glucosaminyl-phosphotidylinositol O-acyltransferase activity
Parent terms: is a acyltransferase activity, transferring groups other than amino-acyl groups
Aspect: molecular function
Evidence codes: IBA biological aspect of ancestor; IEA electronic annotation; ISS sequence or structural similarity

Genes annotated directly (1):
- PIGW (phosphatidylinositol glycan anchor biosynthesis class W): enables, IBA; ISS; IEA
